Organism: Arabidopsis thaliana
Source: Gene Ontology annotations
Aspect: biological process
Evidence codes: IBA biological aspect of ancestor; IMP mutant phenotype

Genes annotated directly (4):
- IQD5 (IQ-domain 5): involved in, IMP PMID:29976837; IMP PMID:30407556; IBA
- TNO1 (TGN-related, localized SYP41 interacting protein): involved in, IMP PMID:28399805
- PLS (polari): involved in, IMP PMID:17138700
- CSI1 (binding protein): involved in, IMP PMID:22427339

Further genes annotated to more specific terms (26):
- AT2G04845 (Acyl-CoA N-acyltransferases (NAT) superfamily protein)
- AT3G01015 (TPX2 (targeting protein for Xklp2) protein family)
- AT3G01450 (ARM repeat superfamily protein)
- AT3G60660 (spindle/kinetochore-associated-like protein)
- AT4G11990 (Cell cycle regulated microtubule associated protein)
- AT4G22860 (Cell cycle regulated microtubule associated protein)
- AT5G07170 (Cell cycle regulated microtubule associated protein)
- AT5G15510 (TPX2 (targeting protein for Xklp2) protein family)
- AT5G17410 (Spc97 / Spc98 family of spindle pole body (SBP) component)
- AT5G37478 (TPX2 (targeting protein for Xklp2) protein family)
- AT5G44270 (TPX2 (targeting protein for Xklp2) protein family)
- AT5G62240 (Cell cycle regulated microtubule associated protein)
- ATN (cyclin family)
- CLASP (CLIP-associated protein)
- DL1 (dynamin-like protein)
- EB1a (microtubule end binding protein EB1A)
- EB1B (end binding protein 1B)
- EB1C (end binding protein 1C)
- MAP18 (microtubule-associated protein 18)
- MAP65-1 (microtubule-associated proteins 65-1)
- MRH2 (Armadillo/beta-catenin repeat family protein / kinesin motor family protein)
- NEDD1 (Transducin/WD40 repeat-like superfamily protein)
- PCAP1 (plasma-membrane associated cation-binding protein 1)
- SPC98 (spindle pole body component 98)
- TCTP (translationally controlled tumor protein)
- TPX2

GO term: regulation of microtubule cytoskeleton organization
Any process that modulates the frequency, rate or extent of the formation, arrangement of constituent parts, or disassembly of cytoskeletal structures comprising microtubules and their associated proteins.
Identifier: GO:0070507
Synonyms: regulation of microtubule cytoskeleton organisation; regulation of microtubule dynamics
Parent terms: is a regulation of microtubule-based process; is a regulation of cytoskeleton organization
Regulates: regulates microtubule cytoskeleton organization
Child terms with annotated genes: regulation of microtubule polymerization or depolymerization (14); regulation of spindle organization (11); regulation of phragmoplast microtubule organization (3)
